# purine nucleoside phosphorylase deficiency

Organism: Caenorhabditis elegans
Source: Alliance of Genome Resources disease annotations
Evidence codes: IEA electronic annotation

A combined T cell and B cell immunodeficiency that is a rare autosomal recessive metabolic disorder that has material basis in mutation in the PNP gene and characterized mainly by decreased T-cell function.

Associated genes (1):
- pnp-1 (Purine nucleoside phosphorylase): implicated via orthology, IEA based on PNP (Hsa), Pnp (Mmu)

Identifier: DOID:5813
Synonyms: deficiency of inosine phosphorylase; IMMUNODEFICIENCY DUE TO PURINE NUCLEOSIDE PHOSPHORYLASE DEFICIENCY; nucleoside phosphorylase deficiency; PNP deficiency; PNP-RELATED DISORDER
Parent terms: is a autosomal recessive disease; is a combined T cell and B cell immunodeficiency; is a purine-pyrimidine metabolic disorder
